Organism: Homo sapiens
Source: Enrichr
Each entry lists genes associated with a disease.

Restless legs syndrome: MAP2K5, RBFOX1, TOX3, PTPRD, MEIS1
Reticular dysgenesis: CKMT2, GFI1B, AK1, CKMT1B, NME4, AK7
Reticulosarcoma: HSA-MIR-664B-5P, TIA1, DUSP22, BCL6, TNFRSF8, HNRNPH3
Retinal ischemia: HMOX1, ADORA1, FGF2, ICAM1, VEGFA
Retinitis: CD4, CD8A, MRAP, ACTG1, CD40LG
Retinoschisis: GLRA2, PDHA1, SMPX, RGS11, ZFX, ATP1B2, ZFYVE1, RS1
Rheumatic disease: SSB, CD79A, SARDH, PRTN3, TRIM21, TGFBR1, RO60, FBN1
Rheumatic heart disease: POM121, MYOM2, MIR1183, MIR1299, HSA-MIR-218-1-3P, HSA-MIR-4423-3P
Rhizomelic chondrodysplasia punctata: PEX5, AGPS, GNPAT, PEX7
Riley-Day syndrome: ACTL7A, MIR203A, ACTL7B, ELP3, CTNNAL1, ELP6
Rippling muscle disease: GSK3B, DYSF, PPP1R3A, CDC42BPA, CAMP
Rosacea: TLR2, NPS, SLC24A4, HACL2, ADSL, CMC2, KLK5, CAMP
Salpingitis: C8G, EID2, CD79A, PCDH8, POC1A
Sarcoidosis: CCDC88B, GRIK4, ANXA11, KCTD12, PPTC7
Scabies: AADACL3, CD84, FLNA, CD300E, COPS7A, KCNK2
Schimke immuno-osseous dysplasia: SMARCAL1, SMARCA1, BAZ1A, E2F6, SMARCA2, TIPIN, ASTN1, SMARCA4
Schizotypal personality disorder: CLTRN, PSAT1, GSTO1, ZNF804A, LBR, ARHGAP1, SULT4A1
Scimitar syndrome: RBP7, RBP5, ACADM, CECR7, ADA2
Scleral staphyloma: HSA-MIR-103A-3P, HSA-MIR-98-5P, MIR107, HSA-LET-7C-5P, HSA-MIR-214-3P, NHS, PAX6
Scleritis: SRCIN1, UROS, TNF, PRTN3, TNFRSF1B
Sclerosteosis: MEOX1, GPHA2, GREM1, WNT3A, NOG, SP7
Scotoma: PLAAT3, VARS1, ABCA4, KCNMA1, RDH5, MT-ND4, SNCA
Scurvy: DERA, PRDX4, ERO1B, ANKLE2, SLC23A2, SLC23A1, RGN, CEP170
Secretory diarrhea: SLC9A5, SNX18, GCC2, PRKG2, SHANK2
Senior-Loken syndrome: IQCB1, NPHP1, WDR19, NPHP4, CEP290, SDCCAG8
Septic arthritis: PPP3CA, TRAPPC3, CRP, NAA11, OR2H2, TNF, TNFRSF1B
Serine deficiency: NDE1, TALDO1, SLC1A4, PHGDH, BCAT1, SUOX, PSPH
Sertoli cell tumor: NR5A1, WT1, CALB2, PRKAR1A, HOXA4, SYP, ENO2, ANO6
Sexual dysfunction: SULT2A1, HTR7, PROS1, PRL, OXT, HTR1A, CYP3A4, SHBG
Sezary's disease: HSA-MIR-200C-5P, HSA-MIR-3177-3P, HSA-MIR-514B-3P, DNM3OS, PLS3, CCL27
Sialuria: SLC35A1, ASL, PEX2, GNE, ADGRL3, MID1, ASPA
Siderosis: SEC23B, UROD, HFE, CYBRD1, HAMP, SLC40A1, HJV, YIF1A
Signet ring cell adenocarcinoma: HSA-MIR-676-3P, HSA-MIR-1914-5P, TMEM207, MIR665, HSA-MIR-499A-3P
Sinoatrial node disease: GJD3, POPDC2, OGFOD1, MALAT1, HCN3, POPDC1, HCN2
Sjogren-Larsson syndrome: FA2H, ALDH3A2, ABHD12, PNPLA6, SKAP2
Skeletal muscle neoplasm: NACA, MYOG, JDP2, RHD, MYF5, MYF6
Peyronie's disease: TGFB1, CUL9, SMAD2, IFNA2, PTN, KLHL27, PDE5A
Sleep apnea: EDN1, TTC27, EP300, IGF1, REN, HCRT, AHDC1
Small cell carcinoma: CNN1, MIR4323, HSA-MIR-367-5P, MIR4648, HSA-MIR-3619-3P, HSA-MIR-4419B
Small intestine cancer: APC, KIF16B, CTNNB1, SLC12A2, GNAS, BRAF, CDKAL1, FGF12

Collection: Jensen DISEASES
